microRNA set: receptor localization to synapse (GO:0097120)
Species: Homo sapiens
Database: miEAA, GO Annotations indirect mature

microRNAs (13):
hsa-miR-4446-3p, hsa-miR-1238-3p, hsa-miR-1251-3p, hsa-miR-375-3p, hsa-miR-31-3p, hsa-miR-670-3p, hsa-miR-3158-3p, hsa-miR-449b-3p, hsa-miR-10a-5p, hsa-miR-4705, hsa-miR-4668-5p, hsa-miR-5088-5p, hsa-miR-3613-3p
